# ZNF774 (zinc finger protein 774)

Organism: Homo sapiens
Source: DoRothEA, low-confidence levels D and E
Confidence scale: A (highest, curated) to E (lowest, predicted from motifs or co-expression)

Confidence E, positive mode of regulation (273):
UGT8, LPCAT4, PROC, KCNQ4, CLDN12, RAB9B, PPP1R26, CEP250, LHX4, BRME1, HCN3, PGBD4, ERBB2, HOOK2, SARM1, CCDC136, TMEM106C, ZNF785, SGSM1, CPT1B, NAPEPLD, THNSL1, NMNAT1, CKMT2, FCSK,
RAD54B, SETD4, MRPS5, CREB3L4, TMEM65, PLEKHA6, SH3YL1, PIP5K1B, SPATS2, KLC4, TTBK1, SYNGR1, SMPD3, EPHX2, TMCO4, HAUS4, CELSR2, DST, ABCC10, CCDC7, SLC33A1, MARVELD2, PUS7L, PGBD2, TNFSF15,
LRRC45, TAPBPL, ZNF91, ZFP62, ZFYVE19, RNF43, GDPGP1, ZNF816, ARHGEF9, EML2, RAB6B, CCDC120, SLC15A2, WDR59, EPHA10, SIRT4, FANCF, CNNM2, NDUFB4, CCNJL, LRATD1, SLC44A3, METAP1, FNBP1L, TBC1D24,
KIAA1671, CBX1, RAVER2, CAP2, NTPCR, C2orf72, RALGPS1, QRICH2, GRTP1, PDZD4, ZBTB12, FZD3, ACTR3C, CCDC9B, SLFN13, PPFIBP2, MRPL48, NVL, GPR63, MISP3, ZNF214, SORL1, CHAD, SYNJ2BP, THAP2,
GALT, RPS6KA6, OMA1, RSAD1, WNK2, HEMK2, SCAND3, USP28, ERI2, LURAP1, SLC16A9, DOK4, TRAK1, MTX2, LRRC49, FAM81A, TCEA3, KIF3A, ATP2C2, FBXO16, CCDC125, SIRT5, IFT81, BTN3A1, ROGDI,
ENPP5, NIPSNAP3A, EPHB3, CRACR2A, ZNF132, ZNF782, UNC119, CNNM4, ARHGEF33, ZBED8, MRPL53, C5orf63, HIBCH, CLYBL, ZNF443, SRGAP3, TMEM25, EXD2, ATG16L2, SLC46A1, ACOT11, ZFP3, C4orf36, FAM90A1, VWA7,
ZNF862, XYLB, BPHL, ADCY6, ANO8, JMJD7-PLA2G4B, FRK, SRRM5, GDPD1, ACAD10, PEG10, ZNF74, C2orf68, SDR42E1, ARHGEF19, TBC1D8B, RBM4B, ATP5IF1, IFI27L1, WDR5B, SLC60A2, FASTKD1, INPP5J, NDRG3, MTRFR,
CDK18, SLC45A3, MAMDC4, SEPTIN8, SEMA4F, DOC2A, ATPAF2, ZNF793, NIPSNAP1, ZNF737, RCCD1, PTCD2, KCNS3, SAMD12, DNASE1, PGAP2, ARHGAP44, CD47, PRSS16, CFAP52, TSLIG3C, ZNF710, STUM, SIPA1L3, AGRN,
SLC37A4, ARFIP1, NWD1, TMEM182, PRPF40B, TBC1D31, MKRN2OS, PROM2, RABL2B, TMEM68, ZNF382, TONSL, UNK, PIGF, PIP4K2C, ZNF311, MCU, C15orf40, PAK1, DLG3, ENTPD1, TMEM107, TRIM72, TMEM170A, AP1G2,
TRIM5, DBNDD2, INTS6L, ACYP1, LCLAT1, DTWD2, TCF20, ZNF248, FANCG, PPIP5K1, TSGA10, FGGY, MICAL3, CCDC110, ZNF594, ZNF563, TFAP4, JRK, XYLT2, RDH13, TRIM68, HEMK1, TCEANC2, FAM186A, ZNF786,
SPIRE2, ORC4, FUT2, TSPAN17, TLR5, CBFA2T2, SEMA4G, DUSP19, BLNK, GALNT7, ZNF587, EYA3, SIRAL1, TMEM63A, PRR14L, JRKL, PKIA, ZSCAN31, SANBR, CMTR2, AARS2, NAPSA, CDIN1
